Regulon: AT5G05550 binding targets (part 2 of 2)
Species: Arabidopsis thaliana
Database: Plant Cistrome DAP-seq (O'Malley et al. 2016)
Family: Trihelix
Product: sequence-specific DNA binding transcription factor
GEO sample: GSM1925672
Assay: DAP-seq on PCR-amplified, unmethylated leaf genomic DNA
Peaks: 8441
Target rule: peak summit from 1,000 bp upstream to 200 bp downstream of the gene start

Genes with a peak near their start, continued:
AT5G18140, AT4G13400, AT5G11570, AT1G11560, AT2G04230, NDB2, CYCA1;1, AT3G54510, AT4G28005, AT5G06120, AT3G57170, AT5G52970, SKIP6, AT1G01540, MTP11, HDR, GPAT4, AT1G12000, AT1G23710, AT1G75400, AT1G54850, AT5G02090, AT3G19690, AT2G22425, UMAMIT1,
FAP3, OTP85, CPISCA, AT2G47710, AT5G26970, MYB25, AT4G05150, AT1G08310, AT5G14720, AT1G65990, GS1, WRKY29, SCAMP2, AT1G79060, AT1G77270, AT4G28010, FMN/FHY, AT1G60380, AT5G05330, TOZ, CBL, AGT2, AT3G03405, PnsL2, TCTP,
AT5G59900, AT4G15030, ARPC4, AT5G07135, AT5G40250, AT5G58330, AT2G45406, AT5G16640, AT1G51055, AT2G39670, AT4G25386, KCS7, AT4G27652, PKp3, AT5G45740, VIIIA, FT1, AT5G41612, AT1G74929, AT3G53650, FBS3, EMF2, AT4G00560, AT4G11355, AT4G29480,
NOXY2, NF-YB13, RSH3, AT1G56040, FEI1, AT5G24740, IAA15, AT4G31150, AT3G44006, ATI1, ty2, AT3G57958, MAB1, AT5G19950, AT2G23450, AT1G70360, AT3G54210, AT5G04910, LBD19, AT1G29030, AT2G44770, AT4G14280, STT3A, AT2G46220, TRP1,
AT3G04320, AT3G01319, AT5G13140, GAF1, SBP1, BEH2, AT2G44735, FIP1[V], AT3G61715, RECQL2, VFB3, AT1G08900, AT4G24480, AT3G60897, PDE337, PUM4, AT3G07025, AT4G22240, ARF2, AT3G01705, AT1G30800, KAI2, AT2G13840, AT5G19750, AT5G08460,
AT3G10210, AT1G53935, PSAH-1, AT3G53668, SIP3, VPS35B, AT4G02555, GATA7, AT2G22100, AT3G15251, AT3G26480, AT2G17055, AT1G11120, OCP3, AT5G41940, AT4G34270, WOX10, IMD2, ITPK1, ACLB-1, YLMG2, AT2G22820, PHB6, SDH2-2, AT2G39650,
AT4G17620, AT3G19895, AT3G50751, AT5G15500, AT4G00651, AT3G63360, AT1G69050, AT4G10070, TAFII21, CRK24, ZYP1a, AT3G62710, AT1G64120, AT2G11623, AT4G02725, AT1G15900, AT5G37890, ABCB17, AT3G21690, AT2G25200, AT3G07480, TAF13, AT4G16650, RPK2, AT2G39260,
TEL1, AT5G07950, AT4G01400, AT5G14590, AT2G39280, GPCR, AT2G32600, AT4G18660, ATE2F2, AT2G47340, AT5G43400, PYD4, COV1, AAE14, WNK8, sks4, VPS15, AT3G59630, RAD51C, AT3G15830, LCV3, POP1, AT5G28810, AT2G03660, LEJ2,
AT2G07360, PEX7, AT5G07152, ATS, AT4G02210, AT2G22340, AT4G39560, AT5G37050, ENODL15, AT5G67010, AT5G49138, AT1G17860, AT5G37667, AT3G47530, MAP70-2, SIGF, AK-HSDH II, AT3G53640, AT4G00342, AT1G08870, AT3G59880, MTO1, CYP86C4, AT1G73750, TIC21,
AT5G51000, AT3G56460, AT5G42420, ATPUP13, BPC7, NAC058, AT3G09585, AT1G19410, AT3G10780, NADP-ME3, AT3G02650, MEF9, AT3G14431, AT4G05070, TRM11, AT1G76250, AT4G24840, AT3G27240, AT3G28430, AT5G52410, MEF8S, AT4G22620, AT5G60290, AT5G26840, AT3G01430,
MIRO2, CYCA1;2, AT4G14530, AT3G15534, AT2G25830, AT3G01325, AT5G11490, SECE1, AT4G15450, AT5G11620, AT4G28230, AT5G27370, WLIM1, AT5G05320, AT3G62810, AT4G00990, RUG2, AKR4C11, ROPGEF12, PIN7, AT5G51510, AT5G16410, AT4G00305, AT1G04390, AT3G29170,
TIF3H1, DEG9, AT3G50790, AT1G70518, AT1G11380, AT2G30300, TRX z, MYB12, AT2G34210, DPB2, AT5G47570, TTN5, AT3G03580, AT4G39955, AT1G22730, ENA, AT3G18880, AT1G49520, AT4G01328, AT5G58980, EMB1241, OVA6, PCN, AT2G17350, AT4G29400,
AT3G02930, AT3G22970, AT4G15520, AT4G23620, AT1G49580, PUB39, AT5G17000, WYR, RFC1, OFP11, AT1G66890, DEAR3, AT5G66740, NDPK2, AT4G18400, AT1G19680, AT4G24440, LHCB6, AT3G49830, CPB, AT4G31890, AT3G54366, AT5G11960, AT2G29210, AT2G42920,
TEM1, AT1G52770, AT2G24060, GRP7, ckl4, IDH-V, AT5G27750, AT2G41670, AT5G01280, HAF01, AT5G66180, AT2G20030, AT2G20590, PMT6, AT4G15930, PGP1, CXIP4, AT3G10180, AT2G47830, ACA8, AT1G76510, CDC2, AT5G48040, AT1G52343, AT1G20310,
AT4G17210, AT4G31310, AT3G60410, GC2, nMAT1, AGL75, DPE1, AT1G61000, AT1G69070, AT2G17710, PHS1, OBE1, AT3G44370, AT3G58980, MKS1, SRP3, TUB9, AT4G29548, CRK1, AT3G49055, AT3G44430, AT4G39672, AT2G39415, AT3G15440, NMNAT,
AT1G27210, AT1G68070, ERF38, Tic20-I, ROPGEF4, AT5G28560, AT1G21520, AT1G27135, AT2G23370, BTI1, ERD7, AT5G42635, AT3G06962, AT1G46696, PTAC15, SPHK1, AT5G05210, RHL41, AT4G19140, AT4G16215, AT3G59300, AT5G40970, AGL30, AT5G44230, AT2G17670,
ATXR2, AT1G09390, AT4G17760, AT1G42480, AT3G16020, EIF2, AT2G37480, AT5G60010, AT5G13500, SEN2, CPA, AT1G16870, AT1G79300, AT3G16650, AT5G58990, AT5G65400, AT1G03760, AT5G11600, SRF3, AT4G39345, AT1G47530, AT1G12630, AT1G29640, AT4G31420, AT1G53340,
GLIP3, AT3G47850, AT4G18230, PEP, AT3G48710, STI, PUX3, AT2G45820, AT2G13690, AT1G12390, AT1G60990, AT1G22630, AT1G59675, AT2G45260, AT5G26110, AT1G69510, AT1G78400, AT2G04540, AT1G69587, AT1G13780, RIBA2, AT2G36130, AT3G49925, AT1G76110, AT4G27270,
TIM44-1, AT5G14460, AT5G64780, GH9B6, AT4G18520, UMAMIT40, AT5G13200, PFC1, HA5, AT3G49910, AT3G09250, SDN2, STL2P, UBC8, AT1G63290, AT4G29520, AT2G36150, AT4G16490, AT3G19630, TMN7, AT4G36580, PERK15, CCR1, AT4G16810, DRM2,
AT1G04300, TPR8, AT2G04830, TDP1, AT3G52765, AT3G48490, AT1G77010, AT5G63370, AT2G40650, AT3G41979, VPS35C, AT3G18300, BGLU43, AT3G17030, AT4G26120, GAUT3, AT4G31530, AT3G12100, scpl48, CYP707A1, AT2G41610, AT2G46995, TEL2, AT3G02590, EBS1,
QWRF9, AT3G43280, AT1G76440, PHOS32, AT3G58000, NIG1, AT3G03410, UMAMIT45, MAPR3, AT4G39615, PUB49, AT2G43110, EIR1, AT3G56570, AT4G26055, AT1G18415, AT1G74370, SPH1, mtLPD1, TAF8, AT2G47630, AT3G12460, AT4G38040, WTF9, AT5G21125,
AT1G72160, AT3G49730, TPR6, PME3, AT1G19040, ATHXK4, AT5G63130, AT3G27550, CLUB, APG3, AT1G02965, FBH3, AT2G17360, CLC-F, AT5G66240, AAE17, AT3G07470, HBP5, CSP3, XPL1, AT5G10700, AT2G42700, AT1G69485, AT1G70420, AT5G64320,
GSO2, AT2G44660, MNS3, AT1G48560, AT4G14840, AT1G14310, AT2G24513, AT1G51570, LSF1, AT1G75717, MBD6, AT5G15400, AT1G20225, AT5G18340, AT3G14670, SDF2, AT4G01410, AK-HSDH I, AT2G03390, AT2G36140, AT5G54870, MPK1, Pol{lambda}, AT3G07790, AT3G62920,
AT3G04780, AT5G28740, ADK, AT5G02550, BIM3, MPK3, AT3G10190, MBD9, ABCB12, AT5G19030, AT5G27470, AT1G01920, NRPB7, AT3G53580, AT5G06580, AT3G45965, AT1G64620, AT2G16340, AT1G06620, AT3G01860, AT1G52620, AT1G61770, AT2G15695, AT5G58030, PUP12,
AT4G09830, DABB1, ILP1, E1 ALPHA, AT4G02200, MCM9, AT5G65207, AT2G17170, AT4G29790, AT1G23030, AT5G52420, AT5G53320, TOC159, AUR3, AT1G06200, GPDHp, LBA1, FLN1, SKIP5, AT4G22160, AT3G13420, AT1G17160, AT3G06240, AT1G32172, SR34b,
AT5G48420, HDA05, MAK10, PTAC2, AT3G62080, ASIL2, AT1G12730, CSDP1, AT2G01554, MIR774a, AT3G19990, AT4G04790, AT3G21400, AT1G14040, AT4G34840, AT1G14600, AT4G40040, SDH2-1, AT3G56890, UVH3, AT5G09800, ORP1A, DG1, TED7, AT3G48660,
AT3G56540, AT2G44420, AT1G43005, AT4G18810, AT4G16060, FUS9, AT4G07990, AT5G08400, AT1G20530, AT4G26450, MEE40, APG10, AT3G15180, AT1G44780, AT1G63980, RABA5E, PDC3, AT5G41670, AT5G01980, AT5G46870, ELF5A-3, PEX6, AT2G47680, AT2G03180, AT5G24318,
AT2G44830, IQD16, AT3G11640, AT2G31100, AT1G63790, AT4G19130, AT2G03565, PRP3, AT1G52600, PKP-ALPHA, AT5G38520, AT5G17070, AT4G17940, TPS10, AT4G16695, AT2G39270, AT2G31800, AT1G47570, NF-YC4, GIP2, CFM2, AT5G20700, AT3G58480, RS2Z32, AT3G56020,
OEP16-1, PMT5, AT4G23840, BSK3, ChlAKR, HSP70, AT3G14185, AT4G21820, AT3G49744, AT2G24620, AT5G61800, AT5G47090, AT2G30505, AT3G16990, AT2G16030, BET10, RLP52, AT5G03930, AT2G05755, AT5G11970, AT1G67035, AT2G21760, MED6, AT3G29644, AT2G19630,
AT5G05530, ATE2, ACS10, AT5G17570, NSL1, AT3G06980, TOM1, GDI, AT4G37660, CYP71B21, AT3G11100, STE1, HSFA1E, AT5G44500, ASY3, 2-Cys Prx B, AT3G43402, AT3G53430, AT2G38690, FAO3, HMA5, AT2G01755, GONST2, AT3G17250, AT1G69990,
GCP4, C4H, AT4G23950, AT1G63300, AT2G26030, AT5G60990, AT3G12930, BI1, AT2G28725, AT2G01740, MORF6, AT2G33010, AT2G03230, AT5G15060, AT4G36960, AT4G32670, LpxB, AT5G62560, ZIP3, NDC1, CYP98A9, AT5G65687, AT5G41680, AT4G00752, AT4G14330,
RecQl3, AT4G02370, AT2G22900, AT5G61200, AT5G15520, AT5G13590, AT3G44704, AT5G63960, TOC64-III, PUX4, AT5G02740, AT4G36660, TPK2, AT3G41761, AT3G07140, AT1G43245, BAG5, HMA3, STIPL1, AT1G19140, BZIP28, AT3G62000, AT4G18422, AT3G06440, AT2G36145,
AT1G33290, AT4G03030, AT4G17080, RAD5, AT3G45670, AT1G27420, AT1G20410, FBS1, AT3G25210, AT1G73110, OASA1, AT3G15351, ASG3, AT2G38100, TIL1, LBD20, AT2G32000, AT1G30755, AT3G24000, AT1G23149, AT3G02510, AT1G02813, AT2G10260, AT1G64020, AT5G41850,
AT4G16710, EXO70D3, AT5G65650, AT3G14760, CKX3, SFR2, AT2G05914, HDA7, AT5G61990, KTF1, VTI13, CSD3, GLIP6, GLK2, EXL4, PNM1, PP2-B15, AT2G04090, PRP39-2, AT3G09030, TRO, AT1G63240, AT3G63020, TAF12, CCC1,
AT5G59830, CYP707A3, TET4, SEOR1, AT5G39370, ESB1, AT1G70209, AT1G76400, AT5G41130, AT5G49555, BGAL9, AT1G67860, BTF3, RH20, IRT2, AT4G37432, AT5G40660, Mfl1, RR14, HIT1, bZIP48, AT4G00040, AT2G46560, AT4G36440, AT1G01305,
AT5G03944, AT3G07910, HSD6, AT4G21660, AT1G07400, ENODL7, AT5G18390, AT5G41860, EXO70H6, AT5G63085, BNS, AT1G71691, AT5G01780, TRFL5, AT4G14270, AT5G02890, SHB, AT1G77660, AT5G02615, AT4G08310, AT5G10820, UKL5, AT4G25300, SGT1B, PREP2,
AT5G15220, AT3G02740, AtS40-3, AT5G08315, RPT1A, AT1G53770, TOE2, AT1G22850, AT5G23700, AT2G32030, XRCC2, AT5G67090, SPP, AT3G15460, AT3G59830, AT1G71730, AT5G19070, AT1G73530, bHLH39, OTP86, UBP7, AT3G61770, NUA, AT4G12600, PDE320,
SPX3, AT5G11280, AT2G21290, AT2G45060, NIMIN-2, AT2G16270, AT2G28460, AT1G55000, FUT8, AT3G48950, AT3G22180, AT5G59470, AT1G64618, CYP709B3, AT4G33100, TTN1, AT4G08760, AT3G44840, SDR5, PPX1, AT4G12010, EIF3G2, AT4G09520, AT1G35220, AT3G01300,
AT5G41265, SDS, AT4G16220, AAE15, SUS6, CBL2, AT2G21700, AT5G02640, AT3G61825, AT4G14622, sks14, TRM82, AT5G63480, AT1G06610, ABCB29, FUT13, AT3G55780, AT1G06720, AT5G27967, AT2G43260, AT1G04945, AT2G21500, AT3G54360, PIN1, AT5G65120,
AAP1, AT5G25070, AT2G47844, AT5G21970, CLT2, HSD2, AT5G09760, CLPS3, AT4G15240, AT1G14780, AT2G42780, AT1G80520, ELC-Like, AT5G10710, ATLIG4, AT2G30350, AT4G38030, AT5G18380, AT1G71460, AT1G64010, AT5G38890, AT3G45230, SNL1, AT3G17160, CDPK1,
AT3G43290, PMDH1, AT4G16150, AT3G46220, HSFB2A, ECHIA, GPAT9, WRKY43, AT2G02061, NF-YB11, AT5G66290, AT1G20100, AT5G41992, AT2G23940, AT1G70350, TRN2, MEF8, AT1G54840, AT3G50651, RSR4, AT5G42560, AT5G44960, CLE14, AT1G20230, AT5G62720,
AT3G36659, AT1G28695, AT5G17350, OBP1, AT1G67620, AT1G13670, AT1G52680, AT3G01850, NPQ4, AAP2, AT2G23672, MUR1, IM, AT1G72500, AT5G01940, GTG1, AT1G12960, AT1G56050, CYP71B28, SEC10, ACX6, AT5G42000, AT1G11540, EMB3147, AT1G31410,
AT4G19390, AT4G17483, ISI1, AT5G52990, UGT85A2, SNOR30, GSTF8, AT2G20465, NMT1, Lhca5, AT1G55630, AT5G24980, AT3G06040, BGLU1, AT2G34990, AT1G76200, ADF6, AT5G18730, CTF18, HDG12, ASIL1, CHR18, AUG5, AT1G60420, LCR55,
AT1G49360, AT1G16445, AT1G56290, AT1G73380, AGP20, AT2G03380, AT4G21770, AT1G71370, AT5G02960, AT5G18540, AT5G38820, AT3G26990, PD1, GTE3, AT3G18720, AT4G20770, NOP10, AT3G05250, XDH1, TFIIS, AT5G03830, OCT4, AT3G52905, AT1G48360, AT5G64640,
AT2G37780, CXE13, AT4G21140, HHP3, AT1G65000, AT5G55505, SULTR4;2, AT2G17650, ARP6, AT1G10580, AT1G13520, AHG1, AT3G11825, AT3G32940, GCL2, ASHH4, AT5G28052, LTA2, AT1G75980, CIPK16, SHOC1, AT1G32420, AT3G60750, XTH16, SPT,
AT1G10400, FU, AT5G49680, ATMDAR2, AT4G11270, AT1G20823, AT1G68730, AT5G59210, AT1G08760, NAP12, AT2G04740, AT4G10940, AT5G35890, AT4G08691, AT1G32290, APL1, AT3G09550, CYP71B5, RUS1, AT1G03260, EXPB3, LACS7, AT5G16230, RID3, AT5G19729,
TTA1, AT3G03980, PP2-B11, AT5G46850, ARR3, AT2G18876, AT3G01790, AT2G43370, TCH2, AT5G26150, AT2G30830, RBL3, AT4G09340, FKF1, AT3G60805, AT3G16200, AT2G32020, AT2G28050, AT3G49668, AT5G20660, AT5G25752, PP2-A1, AT1G22550, MBD5, RECQ4B,
AT3G03270, PUB12, SRF1, AT1G47265, AT1G07830, TCP-1, AT5G64180, AT1G66430, DPMS3, AT1G31220, TGA4, AT1G62790, LPA66, AT3G03610, AT4G24860, RGF6, AT2G41960, CLV1, ESP1, AT1G79660, AT5G24170, FCLY, AT4G30880, AT1G10690, GCL1,
AT-IE, AT5G26749, AT1G66000, AT5G50500, AT1G49900, AT2G44040, AT4G22720, MLO15, AT5G54000, AT3G07870, IPT2, AT5G54970, RPT5A, ALC, AT1G18680, AT1G21651, AT3G57010, AT5G65260, AT4G03635, MYA2, AT2G35290, BZO2H3, ATSAC1, TFIIIA, E2F1,
AT3G60590, BLOS1, AT1G18830, MTACP-1, ATSERAT3;1, RUS2, AT1G65950, AT4G31520, AT4G01023, TPS9, AT1G34630, AT5G19050, UTR1, AT5G09210, AT5G03020, AT4G07950, AT4G40000, AT5G66060, AT3G57100, AT1G48170, ACX3, LYM3, RPS2, AT2G41120, AT5G61220,
ARP4A, AT3G15604, AT5G19230, AT3G52030, AT2G06000, AT2G46490, BT2, AT1G44085, AT1G19840, PEX1, AT1G30290, AT5G63170, AT3G17720, FASS, SPL, NAP7, AT5G43403, AT5G16860, EMB1873, RALFL33, PRP39, AT1G70190, AT1G31150, AT5G14540, FHY1,
NAC004, AT1G09740, HAM1, AT3G06890, AT2G31090, MGT7, AT1G72175, AT3G56830, AT3G29330, LTI65, NAC005, AT3G18150, AT1G50040, AT5G55050, DEG10, LETM1, PUP3, AT2G02410, AT2G16790, AT1G35516, AT2G43780, SWEET8, AT3G58110, AT4G08540, CPSF160,
PDE338, AT5G67411, AIB, NAD-ME1, AT4G25330, AT1G18430, AT3G03290, AT4G22350, AT1G05380, AT5G54569, AT3G07620, AT5G42140, AT5G66590, CIPK9, AT3G09410, AT5G07730, RDUF1, CRK26, AT4G34180, SHV2, AT3G01800, AT1G75890, AT4G26620, AT1G78560, AT3G44070,
AT2G30362, GDPD5, AT2G42690, RPS10, AT2G42390, AT3G24929, FSD3, AT3G52730, RAD23C, AT1G18270, AT1G53163, AT1G47330, AT3G25610, AT1G56220, KCO2, AT1G27060, AT1G18382, AT5G59460, AT1G14225, KEA5, RABA1e, LARP6a, AT5G61090, AT2G01010, IAA10,
AT3G57960, AT1G72530, JAZ5, AT2G10450, AT5G24970, DDI1, AT4G38010, EC1.5, AT2G30960, PLL3, AT2G40660, AT4G36032, AT1G29965, AT1G23040, AT4G39160, AT2G42230, NHX8, FC1, AT3G13175, AT5G18210, AT3G01345, RPL4, emb1027, AT2G33250, AGP9,
AT1G55546, AT4G05497, HSF3, AT3G21805, CAX7, TES, AT2G35760, MSH6, AT3G26510, CYP71B9, NS1, SDG20, AT2G13660, RGP1, AT3G14750, AT2G45990, AT2G01720, MCCA, ATPC2, AT1G02270, AT1G05805, AT1G03100, AT4G15955, AT2G27900, AT2G18200,
bHLH115, AT3G12350, PRS, AT1G68580, AT2G12400, CYCP4;3, AT3G05180, ET2, ICK1, AT4G37440, AT3G06200, AT1G25370, AT3G02840, AT2G40130, AT3G48240, TRZ4, AT4G05160, RRS1, AT1G09520, RBR1, AT4G16444, AT5G03000, RPB5E, AT1G73890, AT1G03687,
XRN3, AT5G66720, SNOR37-2, AT1G80120, AT2G16460, TET12, AT1G14300, AT1G48550, AT1G74060, NRPD2A, AT5G45745, AT4G17085, AT5G67220, AT3G25880, FZR2, AT3G50880, AT3G60480, AT1G31940, TOP3A, AT5G65570, CYP71A23, AT4G29550, AT5G51010, PAB6, ORC6,
IAA5, AT2G35250, AT3G11591, AT4G16770, CAD1, AT1G18340, AT2G32380, PHB2, AT3G60910, XND1, COR15B, NFU5, AT5G65495, SHI, RMI1, AT4G23330, MED21, AT3G19500, AT3G47830, AT5G26960, AT5G58340, AT1G56310, MS5, AT3G09730, AT3G61010,
SPCH, APC1, CHX16, AT2G01021, AT3G11250, RLP44, MAP1B, AT5G37990, AT4G18490, AT5G64460, OEP6, AT5G04520, NRPD2B, AT1G80555, AT4G15885, SECA2, AT1G22270, AT2G02700, BAM4, AT2G20060, AT2G43235, AT1G19190, AT5G63500, AT1G14970, RHS13,
AT3G05940, LHT7, SNF7.1, AT5G67290, AT1G68260, ARR6, WTF1, AT2G27750, AT1G33330, AT3G07930, AHP5, AT1G49975, MAPR4, NAC103, CYCP3;2, IDD1, AT2G29770, AT1G23300, AT2G46915, WRKY8, AT4G03630, iPGAM2, APD1, AT5G54240, AT5G67540,
AT3G48120, AT1G15320, AT5G20890, UBC10, MIR844, AT1G09010, AT3G10930, AT5G12410, CRSH, AT3G11530, SEN1, AT2G36240, GPAT3, AT3G03080, THFS, AT1G09150, AT3G12430, 4CL1, AT1G77405, RAD54, AT2G42450, BBM, AT5G38460, AT4G23050, UTR3,
AT5G61940, AT1G30910, AT5G44950, AT5G44540, SCL28, AT2G03320, AT2G45315, AT1G22860, AT1G62050, AT3G49140, AT5G64450, AT3G08520, BIN4, LFR, AT5G22760, AT4G23205, AT2G33735, AT5G63900, RCY1, AT2G38695, PYL11, AT2G03280, MYB97, AT3G29010, MIR408,
DEG14, PAB4, PSRP5, LHCB4.2, AT5G15750, AT2G19350, ERF10, AT4G34360, BPM2, PLA2-DELTA, AT4G34415, AT5G55270, HA2, AT4G31430, AT1G72270, CRT1, PRA1.G1, DGS1, AT5G52530, AT3G16710, AT3G15357, NF-YB12, AT5G28821, ERD5, MRL1,
AT2G47210, EIF4E, LCAT3, AT5G09580, AT4G13360, VIT1, AT2G11015, AT3G57020, GA2, VAP27-2, UBQ1, AT5G04047, ZEU1, AT1G79030, LSM3B, AT2G28480, bHLH121, AT1G09995, HSF1, AT2G27590, AT3G03320, AT1G80150, AT5G61310, HDT4, AT2G16586,
AT4G29270, AT1G23201, MSL3, AT1G50340, EMB1789, PTL, AT4G16748, AT4G18380, ASL9, AT5G48730, DER2.1, AT3G01323, HKL3, IMP4, AT3G02400, AT1G17850, AT5G58520, AT1G59710, AT1G59860, AT2G27330, COS1, U3D, AT5G02950, AT3G11470, AT1G76405,
MAPKKK19, AT1G23150, WRKY19, AT5G54165, AT2G37730, AT1G52220, ABO5, ATTRX4, AT1G73550, AT1G02370, AT5G43245, QQT1, AT5G44570, AT2G41905, EMB1674, SHH2, TUA6, SPX1, AT4G07825, EMB2804, LIL3:2, AT3G53440, CSLB01, RALFL22, AT2G15630,
AT1G75300, ISPF, RIC3, AT4G24130, AT3G05345, AT3G47341, AT2G10537, AT1G79540, CPFTSY, FLS1, AT5G62930, AT2G24550, AT3G52870, AT4G13860, AT5G63380, LRR XI-23, RR24, AT1G72820, CKS, CPSF73-II, AT1G04420, AT3G49740, SYNC3, FBX2, AT5G37930,
PUB9, AT3G54150, NDL1, AT1G08592, AT5G13600, AGP22, AT2G20950, ARR15, AT2G32040, AT1G12150, AT2G27340, CLC-E, SETH1, PnsL3, ROT3, SPPL2, AT1G64050, AT3G49160, AT2G39580, AT2G20670, GER2, MIR162a, AT1G65720, TPP, ERL2,
ORG1, LACS6, AT3G45638, AT1G49170, AT5G46150, AT5G40270, AT5G25940, AT2G47960, AT1G08750, HCF109, ATSMC2, PDE312, AT4G33760, RBL2, AT5G23110, AT5G55680, SYP51, AT3G09800, PIP5K5, AT1G52530, AT1G61850, GSTT2, AT2G37200, ALDH2C4, AT5G55570,
bHLH38, AGO5, AT3G46450, AT3G27610, AT5G05450, DI19, AT4G01570, AT5G55132, AT3G17460, AT5G15510, DEG13, AT4G14320, TAF4, AT1G67360, AT3G04160, AT5G35180, EMB2816, HEMD, AT4G25290, RPN5B, AT4G36808, SMO1-2, PI-4KBETA1, AT2G29679, PUB19,
AT5G45760, AT5G08750, AT1G15825, DL3, PSAH2, AT2G41760, AT1G71850, AT5G52980, sks5, AT3G62360, AT1G71470, APD2, AT1G13820, AT1G04985, GPX8, CHR1, AT1G70590, ADT2, PRS3, EXO70H7, AT1G06960, AT3G02100, AT4G09810, ATRAD17, AT5G65005,
AT1G02960, AT5G65205, MORF4, HTB4, AT3G05700, AT3G24070, HST, AT1G13550, AT2G31810, AT5G51195, AT1G77940, AT5G56670, AT5G43680
